# Glomuvenous malformation ORPHA:83454

Organism: Homo sapiens
Source: Enrichr library Orphanet Augmented 2021
Set type: genes associated with a disease
Resource: http://www.orphadata.org/

Genes (101):
- DCUN1D5 (defective in cullin neddylation 1 domain containing 5)
- WDHD1 (WD repeat and HMG-box DNA binding protein 1)
- INTS13 (integrator complex subunit 13)
- NOP58 (NOP58 ribonucleoprotein)
- EXOSC9 (exosome component 9)
- RAD54B (RAD54 homolog B)
- DCAF13 (DDB1 and CUL4 associated factor 13)
- NUFIP1 (nuclear FMR1 interacting protein 1)
- SAAL1 (serum amyloid A like 1)
- GLMN (glomulin)
- TIPIN (TIMELESS interacting protein)
- ERCC8 (ERCC excision repair 8, CSA ubiquitin ligase complex subunit)
- LIN9 (lin-9 DREAM MuvB core complex component)
- RLIG1 (RNA 5'-phosphate and 3'-OH ligase 1)
- HAUS1 (HAUS augmin like complex subunit 1)
- PRIM1 (DNA primase subunit 1)
- DDX20 (DEAD-box helicase 20)
- LRRC40 (leucine rich repeat containing 40)
- CCDC138 (coiled-coil domain containing 138)
- NAE1 (NEDD8 activating enzyme E1 subunit 1)
- RPP30 (ribonuclease P/MRP subunit p30)
- SNRPE (small nuclear ribonucleoprotein polypeptide E)
- WDR75 (WD repeat domain 75)
- RFC4 (replication factor C subunit 4)
- G2E3 (G2/M-phase specific E3 ubiquitin protein ligase)
- WDR36 (WD repeat domain 36)
- FIGNL1 (fidgetin like 1)
- CCT8 (chaperonin containing TCP1 subunit 8)
- WDR43 (WD repeat domain 43)
- TAF1A (TATA-box binding protein associated factor, RNA polymerase I subunit A)
- NUP107 (nucleoporin 107)
- PWP1 (PWP1 homolog, endonuclein)
- USP1 (ubiquitin specific peptidase 1)
- ABCE1 (ATP binding cassette subfamily E member 1)
- NUP54 (nucleoporin 54)
- BRIX1 (biogenesis of ribosomes BRX1)
- RPF1 (ribosome production factor 1 homolog)
- MRPL1 (mitochondrial ribosomal protein L1)
- MZT1 (mitotic spindle organizing protein 1)
- MAGOHB (mago homolog B, exon junction complex subunit)
- CENPQ (centromere protein Q)
- UCHL5 (ubiquitin C-terminal hydrolase L5)
- MTF2 (metal response element binding transcription factor 2)
- NDC1 (NDC1 transmembrane nucleoporin)
- DDX50 (DExD-box helicase 50)
- ZWILCH (zwilch kinetochore protein)
- OBI1 (ORC ubiquitin ligase 1)
- DBF4 (DBF4-CDC7 kinase regulatory subunit)
- RIOK2 (RIO kinase 2)
- SASS6 (SAS-6 centriolar assembly protein)
- ZUP1 (zinc finger containing ubiquitin peptidase 1)
- MAK16 (MAK16 homolog)
- CKAP2 (cytoskeleton associated protein 2)
- ZNF92 (zinc finger protein 92)
- CIP2A (cellular inhibitor of PP2A)
- UTP15 (UTP15 small subunit processome component)
- EXOSC8 (exosome component 8)
- MRPL39 (mitochondrial ribosomal protein L39)
- NAA15 (N-alpha-acetyltransferase 15, NatA auxiliary subunit)
- YEATS4 (YEATS domain containing 4)
- NUP35 (nucleoporin 35)
- ALG6 (ALG6 alpha-1,3-glucosyltransferase)
- NOL11 (nucleolar protein 11)
- FANCB (FA complementation group B)
- RPF2 (ribosome production factor 2 homolog)
- NUDCD1 (NudC domain containing 1)
- EEF1E1 (eukaryotic translation elongation factor 1 epsilon 1)
- RFC3 (replication factor C subunit 3)
- CHAC2 (ChaC glutathione specific gamma-glutamylcyclotransferase 2)
- PPAT (phosphoribosyl pyrophosphate amidotransferase)
- VRK1 (VRK serine/threonine kinase 1)
- MPHOSPH6 (M-phase phosphoprotein 6)
- TAF1B (TATA-box binding protein associated factor, RNA polymerase I subunit B)
- POLR1F (RNA polymerase I subunit F)
- TFAM (transcription factor A, mitochondrial)
- MTERF3 (mitochondrial transcription termination factor 3)
- PRPF40A (pre-mRNA processing factor 40A)
- EIF3M (eukaryotic translation initiation factor 3 subunit M)
- SSB (small RNA binding exonuclease protection factor La)
- NOC3L (NOC3 like DNA replication regulator)
- KIF20B (kinesin family member 20B)
- TMA16 (translation machinery associated 16 homolog)
- ORC5 (origin recognition complex subunit 5)
- TRMT13 (tRNA methyltransferase 13)
- NPM1 (nucleophosmin 1)
- NIFK (nucleolar protein interacting with the FHA domain of MKI67)
- ANAPC10 (anaphase promoting complex subunit 10)
- PCGF6 (polycomb group ring finger 6)
- TRMT10C (tRNA methyltransferase 10C, mitochondrial RNase P subunit)
- HAUS6 (HAUS augmin like complex subunit 6)
- KIAA1586 (KIAA1586)
- CDC7 (cell division cycle 7)
- FANCM (FA complementation group M)
- CEBPZ (CCAAT enhancer binding protein zeta)
- DENR (density regulated re-initiation and release factor)
- FASTKD3 (FASTK mitochondrial RNA regulator 3)
- HSPA14 (heat shock protein family A (Hsp70) member 14)
- OTUD6B (OTU deubiquitinase 6B)
- PAK1IP1 (PAK1 interacting protein 1)
- LTV1 (LTV1 ribosome biogenesis factor)
- C5orf34 (chromosome 5 open reading frame 34)
